Bombina maxima: curated Gene Ontology annotations
Source: UniProt-GOA
Evidence codes: EXP inferred from experiment; IDA direct assay; NAS non-traceable author statement

defense response (biological process, GO:0006952)
- Q7T3L1 (Kininogen-1a): involved in, IDA PMID:12668203
- Q90WZ1 (Kininogen-1b): involved in, IDA PMID:11500030

eating behavior (biological process, GO:0042755)
- Q7T3L1: involved in, IDA PMID:12668203

positive regulation of smooth muscle contraction (biological process, GO:0045987)
- Q90WZ1: involved in, IDA PMID:11500030

extracellular region (cellular component, GO:0005576)
- Q7T3L1: located in, IDA PMID:12668203
- Q90WZ1: located in, IDA PMID:11500030
- Q3T478 (Serum albumin): located in, EXP PMID:16081656

hormone activity (molecular function, GO:0005179)
- Q7T3L1: enables, NAS PMID:12668203
- Q90WZ1: enables, NAS PMID:11500030
